PMC9929086-41421 2022 506 MOESM9 ESM.xlsx-Mammal DOWN-Down-regulated Genes In Mammalian CEA Neurons Compared To Chicken CEA-like Neurons Related To Fig 5
Homo sapiens, Enrichr library Rummagene signatures

Study: PMC9929086
Set type: gene sets mined from supplementary tables of open-access papers
Resource: https://rummagene.com/

Labelled down (297):
ABCA1, ABCC4, ADCY1, ADCY6, ADCYAP1R1, ADGRB1, ADNP, AFAP1L2, AFF3, AGAP3, AGMO, AGRN, AMIGO2, ANKRD10, ANO3, ARHGAP12, ARHGAP39, ARHGAP42, ARHGEF26, ARHGEF6, ARHGEF9, ARPP21, ARVCF, ASAP1, ASPG,
ATF4, AXIN2, AXL, BARX2, BASP1, BCL11B, BEGAIN, BICD2, BRD1, BRF1, BRSK1, BZW2, C3, CACNA1G, CACNA2D1, CACNA2D2, CALCRL, CAMK2N1, CAMKK1, CARD9, CC2D1B, CDC14A, CDC42BPB, CDH10, CDH20,
CDH4, CDKL5, CEP85L, CERK, CHD5, CHN1, CHSY1, CLMN, CNKSR2, CNTFR, CP, CPLX1, CRACD, CREB3L2, CRHR2, CTBP1, CTSZ, CYB5R2, CYRIB, DAB2IP, DACH1, DCN, DDX10, DDX3X, DGKZ,
DIP2C, DLK1, DMD, DOC2B, DOK5, DOK6, DPP4, EEF1A2, EFEMP1, EIF5, ENOX1, ESRRG, F5, FAM135B, FAR2, FBXO34, FGD3, FHOD3, FOXO1, FSTL5, GAB3, GABBR2, GABRA5, GALNT14, GAS7,
GCLM, GDPD4, GLIS1, GNAL, GNB4, GNE, GOLIM4, GPR146, GRAMD1B, GRIN1, GRIN3A, GRM4, HDAC4, HIVEP1, HK2, HNF4A, HNRNPAB, HNRNPH2, HPCAL1, HPS3, HS3ST3A1, HS3ST5, HS6ST1, HTR4, IFT22,
IGFBP2, IGSF21, IMPA2, ISLR2, ISM1, ITGA8, ITGB8, ITIH5, ITM2C, ITPKA, ITPR1, JARID2, KCNC1, KCNH5, KCNK2, KCNK5, KCNK9, KDM4B, KLHL9, LCMT2, LGR4, LGR5, LMO1, LPCAT1, LRIG1,
LRP8, LRRC3B, LRRC4C, MADD, MAP1A, MAP4K4, MAPK3, MAPKBP1, MARCHF4, MAST4, MBNL3, MBOAT1, MEF2D, MEIS1, MELTF, MEX3B, MID1, MITF, MRAS, MSH4, MTA1, MTSS1, MXD4, NCAPG, NCK1,
NCOR2, NECAB3, NEFL, NELL2, NEXMIF, NGEF, NOTCH2, NOVA1, NR3C2, NSG1, NUP93, OBI1, OLFM3, OSBPL5, PACC1, PARD3B, PAWR, PBX3, PCDH1, PCSK5, PDE10A, PDE1C, PDE7A, PDIA5, PECAM1,
PELI3, PHACTR1, PHACTR3, PIK3R1, PKLR, PLCH2, PLOD2, PLXNA1, PLXNB2, POLA1, PPP1R12A, PREX1, PRIMA1, PRKAR2B, PRMT8, PRR5, PSD2, PTCHD1, PTPRO, PTPRS, PTPRT, PTPRZ1, QTMAN, RASGEF1A, RASGRF2,
RBM10, RBMS1, RD3, RELCH, RELN, RERG, RIMBP2, RIPOR3, ROR2, RSPH9, RTKN, SCAMP5, SEPTIN8, SH3BP5, SH3GL1, SH3PXD2A, SHC3, SIAH3, SIPA1L2, SKI, SLC12A4, SLC12A7, SLC24A4, SLC25A13, SLC2A8,
SLC32A1, SLC6A1, SLC6A6, SLC9A8, SMOC1, SMOX, SMPD3, SORCS2, SPHKAP, SPOCK1, SPRED2, SRSF6, ST8SIA6, STAG3, STMN2, STX1A, SV2C, SYT10, SYT14, TAAR5, TAFA2, TDO2, TENM3, TFPI, TGFB1,
TGFB2, THRAP3, TIMP4, TMEM61, TNC, TNFAIP1, TNS3, TPK1, TSPAN4, TSPAN9, TSPOAP1, TTBK1, TTYH3, USP22, VAV3, VIPR2, VSNL1, XRCC4, ZC3H3, ZDHHC8, ZFC3H1, ZFHX4
